Organism: Drosophila melanogaster
Source: Gene Ontology annotations
Aspect: biological process
Evidence codes: IBA biological aspect of ancestor; IMP mutant phenotype

Genes annotated directly (4):
- fwe (flower): involved in, IMP PMID:23810538
- mir-277 (mir-277 stem loop): involved in, IMP PMID:22570635
- N (Notch): involved in, IMP PMID:19762424
- TER94 (Transitional endoplasmic reticulum 94): involved in, IMP PMID:11859409

Genes annotated directly: involved in, IBA (6):
- Damm (Death associated molecule related to Mch2 caspase)
- Dcp-1 (Death caspase-1)
- Decay (Death executioner caspase related to Apopain/Yama)
- Dredd (Death related ced-3/Nedd2-like caspase)
- Drice (Death related ICE-like caspase)
- Strica (Ser/Thr-rich caspase)

GO term: positive regulation of neuron apoptotic process
Any process that activates or increases the frequency, rate or extent of cell death of neurons by apoptotic process.
Identifier: GO:0043525
Synonyms: positive regulation of programmed cell death, neurons; up regulation of neuron apoptosis; up-regulation of neuron apoptosis; upregulation of neuron apoptosis
Parent terms: is a positive regulation of apoptotic process; is a regulation of neuron apoptotic process
Regulates: positively regulates neuron apoptotic process
